# embryo development ending in seed dormancy

Organism: Arabidopsis thaliana
Source: Gene Ontology annotations
Aspect: biological process
Evidence codes: IBA biological aspect of ancestor; IDA direct assay; IEA electronic annotation; IEP expression pattern; IGI genetic interaction; IMP mutant phenotype; TAS traceable author statement

The process whose specific outcome is the progression of the embryo over time, from zygote formation to the end of seed dormancy. An example of this process is found in Arabidopsis thaliana.

Genes annotated directly (326):
- AAT: acts upstream of or within, IMP PMID:15634699
- ABCI7: acts upstream of or within, IMP PMID:15710401
- ABI3: acts upstream of or within, IEP PMID:10753527 | involved in, IEA
- ACC1: acts upstream of or within, IMP PMID:9011083; IMP PMID:9449673
- ACX4 (acyl-CoA oxidase 4): acts upstream of or within, IGI with ACX3 PMID:12682048
- AGL15: acts upstream of or within, IDA PMID:19767455; TAS PMID:19767455
- AMP1: acts upstream of or within, IGI with MP PMID:17553903; IMP PMID:17553903
- APC4 (Transducin/WD40 repeat-like superfamily protein): acts upstream of or within, IMP PMID:21910774
- APX1 (ascorbate peroxidase 1): acts upstream of or within, IMP PMID:15634699
- ARP7: acts upstream of or within, IMP PMID:16040647
- ARR4: acts upstream of or within, IMP PMID:15634699
- AT1G03910: acts upstream of or within, IMP PMID:23454656
- AT1G05510: acts upstream of or within, IMP PMID:24406791
- AT1G11060 (WAPL (Wings apart-like protein regulation of heterochromatin) protein): acts upstream of or within, IGI with AT1G61030 PMID:25033056 | involved in, IEA
- AT1G28060: involved in, IMP PMID:24068953
- AT1G32930: involved in, IMP PMID:23837821
- AT1G33265: acts upstream of or within, IGI with AT2G38550 PMID:32019874
- AT1G50650: involved in, IMP PMID:28696222; IBA
- AT1G53330: acts upstream of or within, IMP PMID:17028967
- AT1G55040: acts upstream of or within, IMP PMID:27109472
- AT1G61030: acts upstream of or within, IGI with AT1G11060 PMID:25033056 | involved in, IEA
- AT1G63210: acts upstream of or within, IMP PMID:21948524 | involved in, IEA
- AT2G15690: acts upstream of or within, IMP PMID:28760958
- AT2G33160: acts upstream of or within, IMP PMID:23709666
- AT2G34480: acts upstream of or within, IMP PMID:27502163
- AT2G38550: acts upstream of or within, IGI with AT1G33265 PMID:32019874
- AT2G41945: acts upstream of or within, IMP PMID:27477025
- AT3G02280: involved in, IMP PMID:20406405
- AT3G08640: acts upstream of or within, IMP PMID:23596191
- AT3G11450: acts upstream of or within, IGI with AT5G06110 PMID:27630184
- AT3G55490: acts upstream of or within, IMP PMID:15266054
- AT3G61500: involved in, IBA
- AT4G31010 (RNA-binding CRS1 / YhbY (CRM) domain-containing protein): acts upstream of or within, IMP PMID:23646912
- AT4G32460: acts upstream of or within, IMP PMID:29137987
- AT4G33620: acts upstream of or within, IGI with AT1G09730 PMID:29066667
- AT4G35540: acts upstream of or within, IMP PMID:23713077
- AT5G04920: acts upstream of or within, IMP PMID:27879389
- AT5G06110 (DnaJ and myb-like DNA-binding domain-containing protein): acts upstream of or within, IGI with AT3G11450 PMID:27630184
- AT5G13200: acts upstream of or within, IMP PMID:24767125
- AT5G13780: acts upstream of or within, IMP PMID:26184543
- AT5G14850: acts upstream of or within, IMP PMID:24963069
- AT5G42190 (E3 ubiquitin ligase SCF complex subunit SKP1/ASK1 family protein): acts upstream of or within, IGI with SNRK2.4 PMID:14688296
- AT5G46950: acts upstream of or within, IMP PMID:29441087
- AT5G46960: acts upstream of or within, IMP PMID:29441087
- AT5G51340: acts upstream of or within, IMP PMID:28137757
- AT5G62440: acts upstream of or within, IMP PMID:15341625
- ATAF2: involved in, IMP PMID:18849494; IBA
- ATS1: acts upstream of or within, TAS PMID:10380802
- ATS2: acts upstream of or within, IMP PMID:15169931
- ATS3: acts upstream of or within, TAS PMID:10380802
- BPS1: acts upstream of or within, IGI with BPS2, BPS3 PMID:22274700 | involved in, IBA
- BPS2: acts upstream of or within, IGI with BPS1, BPS3 PMID:22274700 | involved in, IBA
- BPS3: acts upstream of or within, IGI with BPS1, BPS2 PMID:22274700 | involved in, IBA
- BRCA2(IV): acts upstream of or within, IMP PMID:15634699
- BSM: acts upstream of or within, IMP PMID:21464319
- CCMH: acts upstream of or within, IMP PMID:16236729
- CDC2: acts upstream of or within, IMP PMID:16460514
- CDF1: involved in, IMP PMID:24097264
- CLE8: acts upstream of or within, IMP PMID:22427333; IMP PMID:23321419
- CPN60A: acts upstream of or within, IMP PMID:11402200
- CPSUFE: acts upstream of or within, IMP PMID:16437155
- CR4: acts upstream of or within, IMP PMID:11978870
- CSLA07: acts upstream of or within, IMP PMID:12586879
- CTF7: acts upstream of or within, IMP PMID:20671110
- CUL1: acts upstream of or within, IMP PMID:10654597
- CYCD7;1: acts upstream of or within, IMP PMID:22412186
- CYL1: involved in, IMP PMID:18782908
- DBR1: acts upstream of or within, IMP PMID:14570879
- DCAF1: acts upstream of or within, IMP PMID:18552200
- DDB1B: acts upstream of or within, IMP PMID:12225661
- DEK1: acts upstream of or within, IMP PMID:15647902; IMP PMID:18952779 | involved in, IMP PMID:15647902; IMP PMID:16167900
- DME: acts upstream of or within, IMP PMID:12150995
- DPB2: involved in, IMP PMID:16212602
- EDA6: acts upstream of or within, IMP PMID:15634699
- EDA8: acts upstream of or within, IMP PMID:15634699
- EDA9: acts upstream of or within, IMP PMID:24058165
- EDD1: acts upstream of or within, IMP PMID:16297076
- EIF2: acts upstream of or within, IMP PMID:20444226
- eIF6A: acts upstream of or within, IMP PMID:21098678
- EMB1025: acts upstream of or within, IMP PMID:15647901
- emb1027: acts upstream of or within, IMP PMID:16297076
- EMB1030: acts upstream of or within, IMP PMID:16297076
- emb1211: acts upstream of or within, IMP PMID:15266054; IMP PMID:20738804
- EMB1270: acts upstream of or within, IMP PMID:15647901
- EMB1303: acts upstream of or within, IMP PMID:19581937
- EMB1691: involved in, IMP PMID:15266054
- EMB175: acts upstream of or within, IMP PMID:15647901
- emb1796 (Pentatricopeptide repeat (PPR) superfamily protein): acts upstream of or within, IMP PMID:15647901; IMP PMID:28095407; IMP PMID:28760958 | involved in, IEA
- EMB1895: acts upstream of or within, IMP PMID:27780203
- EMB2016: involved in, IMP PMID:15266054
- EMB2247: acts upstream of or within, IMP PMID:16297076 | involved in, IEA
- EMB2261: acts upstream of or within, IMP PMID:15647901 | involved in, IBA
- EMB2279: acts upstream of or within, TAS PMID:11500551; IMP PMID:15647901
- EMB2369: acts upstream of or within, IMP PMID:16297076
- emb2394: acts upstream of or within, IMP PMID:28011633
- emb2444: acts upstream of or within, IMP PMID:31542701
- EMB2453: acts upstream of or within, IMP PMID:15647901
- EMB25: acts upstream of or within, IMP PMID:11874921
- EMB2654: acts upstream of or within, IMP PMID:28011633
- EMB269: acts upstream of or within, IMP PMID:19636801; IMP PMID:20408996
- emb2738: acts upstream of or within, IMP PMID:28675462
- emb2742: acts upstream of or within, IDA PMID:33936137
- emb2746: acts upstream of or within, IMP PMID:25871650
- EMB2753: acts upstream of or within, IMP PMID:26184543
- EMB2757: acts upstream of or within, IMP PMID:16113228
- EMB2761: acts upstream of or within, IMP PMID:16297076
- EMB2762: acts upstream of or within, IMP PMID:23382868
- EMB2768: acts upstream of or within, IMP PMID:16297076
- EMB2771: acts upstream of or within, IMP PMID:23206231
- EMB2773: acts upstream of or within, IMP PMID:19228337; IMP PMID:28137757 | involved in, IMP PMID:15266054
- EMB2804: acts upstream of or within, IMP PMID:20036919
- EMB3011: acts upstream of or within, IMP PMID:25384462
- EMB3120: acts upstream of or within, IMP PMID:19889879
- EMB3123: involved in, IMP PMID:15266054
- EMB3144: acts upstream of or within, IMP PMID:19889879 | involved in, IMP PMID:24964212
- EMB93: acts upstream of or within, IMP PMID:12324593
- ESP: acts upstream of or within, IMP PMID:16582011
- EYE: acts upstream of or within, IMP PMID:18422605
- FAB1: involved in, IMP PMID:18506098
- FAC1: acts upstream of or within, IMP PMID:15918887
- FAC19 (Tetratricopeptide repeat (TPR)-like superfamily protein): acts upstream of or within, IMP PMID:22099059
- FBL17: acts upstream of or within, IMP PMID:19277118
- FCA: acts upstream of or within, IGI with FCA PMID:17916737
- FH: acts upstream of or within, IMP PMID:17258206
- FK: acts upstream of or within, IMP PMID:10859166
- FtsHi1 (FtsH extracellular protease family): involved in, IMP PMID:22900897
- FUS3: acts upstream of or within, IGI with LEC1, ABI3 PMID:9286105 | involved in, IEA
- FUS6: acts upstream of or within, IMP PMID:8130643
- FY: acts upstream of or within, IMP PMID:16033802
- GCD1 (ribosomal protein L20): involved in, IMP PMID:23085019; IBA
- GCP1: acts upstream of or within, IMP PMID:19694617
- GEX1: involved in, IMP PMID:21831199
- GEX3: acts upstream of or within, IMP PMID:19825564 | involved in, IBA
- GGPS1: acts upstream of or within, IMP PMID:27707890
- GLA1 (Folylpolyglutamate synthetase family protein): acts upstream of or within, IMP PMID:12535338
- GlcNAc1pUT1: involved in, IMP PMID:25231969; IEA
- GlcNAc1pUT2 (N-acetylglucosamine-1-phosphate uridylyltransferase 2): involved in, IMP PMID:25231969; IEA
- GLY3: acts upstream of or within, IMP PMID:22786886
- GN: acts upstream of or within, IMP PMID:8020095
- GPS1: acts upstream of or within, IMP PMID:17877699
- GPT1: involved in, IMP PMID:20659277
- GPX5: acts upstream of or within, IMP PMID:15634699
- GRP23: acts upstream of or within, IMP PMID:16489121 | involved in, IEA
- GRP2B: acts upstream of or within, IMP PMID:21282328
- GRV2: acts upstream of or within, IMP PMID:17259264
- GTB1: involved in, IMP PMID:21948524; IEA
- HB-3: acts upstream of or within, IMP PMID:17706632
- HB22: acts upstream of or within, IMP PMID:15634699
- HCC1: acts upstream of or within, IMP PMID:21041373 | involved in, IMP PMID:21543521
- HDA6 (histone deacetylase 6): acts upstream of or within, IMP PMID:21330492
- HDA7: acts upstream of or within, IMP PMID:23878078
- HEMG2: acts upstream of or within, IMP PMID:15634699
- HOG1: acts upstream of or within, IMP PMID:15634699
- IAA32: acts upstream of or within, IMP PMID:15634699 | involved in, IBA
- IAA34 (indole-3-acetic acid inducible 34): involved in, IBA
- INH3: acts upstream of or within, IMP PMID:19329567
- IPK2a: acts upstream of or within, IGI with IPK2BETA PMID:25846941 | involved in, IEA
- IPK2BETA: acts upstream of or within, IGI with IPK2a PMID:25846941 | involved in, IEA
- KASI: acts upstream of or within, IMP PMID:21081696
- KCR1: acts upstream of or within, IMP PMID:19439572
- La1: acts upstream of or within, IMP PMID:17459889
- LCB1: acts upstream of or within, IMP PMID:17194770
- LEC1: acts upstream of or within, IMP PMID:9657152
- LEC2: acts upstream of or within, IMP PMID:12244265
- LNO1: acts upstream of or within, IMP PMID:22898497
- LUH: acts upstream of or within, IGI with LUG PMID:18390806
- M17 (glycine-rich protein / late embryogenesis abundant protein (M17)): acts upstream of or within, TAS PMID:10394954
- MAGO: acts upstream of or within, IMP PMID:15634699
- MCM2 (minichromosome maintenance (MCM2/3/5) family protein): acts upstream of or within, IMP PMID:19650778
- MDH: acts upstream of or within, IMP PMID:24198233
- MEE11: acts upstream of or within, IMP PMID:15634699
- MEE12: acts upstream of or within, IMP PMID:15634699
- MEE13: acts upstream of or within, IMP PMID:15634699
- MEE14 (maternal effect embryo arrest 14): acts upstream of or within, IMP PMID:15634699
- MEE15: acts upstream of or within, IMP PMID:15634699
- MEE16: acts upstream of or within, IMP PMID:15634699
- MEE18 (maternal effect embryo arrest 18): acts upstream of or within, IMP PMID:15634699
- MEE20: acts upstream of or within, IMP PMID:15634699
- MEE21: acts upstream of or within, IMP PMID:15634699
- MEE22: acts upstream of or within, IMP PMID:15634699
- MEE23: acts upstream of or within, IMP PMID:15634699
- MEE25: acts upstream of or within, IMP PMID:15634699
- MEE26: acts upstream of or within, IMP PMID:15634699
- MEE27: acts upstream of or within, IMP PMID:15634699
- MEE29: acts upstream of or within, IMP PMID:15634699
- MEE3: acts upstream of or within, IMP PMID:15634699
- MEE31: acts upstream of or within, IMP PMID:15634699
- MEE32: acts upstream of or within, IMP PMID:15634699
- MEE34: acts upstream of or within, IMP PMID:15634699
- MEE38: acts upstream of or within, IMP PMID:15634699
- MEE39: acts upstream of or within, IMP PMID:15634699
- MEE4: acts upstream of or within, IMP PMID:15634699
- MEE40: acts upstream of or within, IMP PMID:15634699
- MEE44: acts upstream of or within, IMP PMID:15634699
- MEE45: acts upstream of or within, IMP PMID:15634699
- MEE47: acts upstream of or within, IMP PMID:15634699
- MEE48: acts upstream of or within, IMP PMID:15634699
- MEE49: acts upstream of or within, IMP PMID:15634699
- MEE5: acts upstream of or within, IMP PMID:15634699
- MEE50: acts upstream of or within, IMP PMID:15634699
- MEE51: acts upstream of or within, IMP PMID:15634699
- MEE53: acts upstream of or within, IMP PMID:15634699
- MEE55: acts upstream of or within, IMP PMID:15634699
- MEE56: acts upstream of or within, IMP PMID:15634699
- MEE57: acts upstream of or within, IMP PMID:15634699
- MEE59: acts upstream of or within, IMP PMID:15634699
- MEE60: acts upstream of or within, IMP PMID:15634699
- MEE62: acts upstream of or within, IMP PMID:15634699
- MEE65: acts upstream of or within, IMP PMID:15634699
- MEE66: acts upstream of or within, IMP PMID:15634699
- MEE67: acts upstream of or within, IMP PMID:15634699
- MEE69: acts upstream of or within, IMP PMID:15634699
- MEE8 (basic helix-loop-helix (bHLH) DNA-binding family protein): acts upstream of or within, IMP PMID:15634699
- MEE9: acts upstream of or within, IMP PMID:15634699
- MGD1: acts upstream of or within, IMP PMID:17940034
- MGP3: acts upstream of or within, IMP PMID:20231244
- MIPS1: acts upstream of or within, IGI with MIPS2, MIPS3 PMID:21505066 | involved in, IEA
- MIPS2: acts upstream of or within, IGI with MIPS1, MIPS3 PMID:21505066 | involved in, IEA
- MIPS3: acts upstream of or within, IGI with MIPS2, MIPS1 PMID:21505066 | involved in, IEA
- MIRO1 (MIRO-related GTP-ase 1): acts upstream of or within, IMP PMID:18344283
- MLP-300B: acts upstream of or within, IMP PMID:15634699
- MNP: acts upstream of or within, IMP PMID:20643354
- MP: acts upstream of or within, IGI with AMP1 PMID:17553903
- MSD1 (manganese superoxide dismutase 1): acts upstream of or within, IMP PMID:15634699
- MSI1: acts upstream of or within, IMP PMID:15634699
- MST1: involved in, IMP PMID:21189252; IEA
- MTA: involved in, IMP PMID:15266054
- NAC025: involved in, IMP PMID:18849494
- NAC032: involved in, IMP PMID:18849494
- NAC047: involved in, IMP PMID:18849494
- NAC102: involved in, IBA
- NAP: involved in, IMP PMID:18849494
- NAP7 (non-intrinsic ABC protein 7): acts upstream of or within, IMP PMID:15184673
- NF-YA1: acts upstream of or within, IMP PMID:22933713
- NF-YA5: acts upstream of or within, IMP PMID:22933713
- NF-YA6 (nuclear factor Y, subunit A6): acts upstream of or within, IMP PMID:22933713
- NF-YA9 (nuclear factor Y, subunit A9): acts upstream of or within, IMP PMID:22933713
- NOF1: acts upstream of or within, IMP PMID:20877469
- NOV (Histidine kinase-, DNA gyrase B-, and HSP90-like ATPase family protein): acts upstream of or within, IMP PMID:19880797 | involved in, IBA
- NRT1.6: acts upstream of or within, IMP PMID:19050168
- NSP2: involved in, IEP PMID:31850033
- OBE1 (potyvirus VPg interacting protein (DUF1423)): acts upstream of or within, IGI with OBE2 PMID:18403411
- OBE2: acts upstream of or within, IGI with OBE1 PMID:18403411
- P5CS2: acts upstream of or within, IMP PMID:17971042
- PANC: acts upstream of or within, IMP PMID:17932772
- PAS1: acts upstream of or within, IMP PMID:9449673
- PCN: acts upstream of or within, IMP PMID:22158464
- PDIL1-1 (PDI-like 1-1): acts upstream of or within, IMP PMID:18676877
- PEI1: acts upstream of or within, IMP PMID:9501112
- PEX10: acts upstream of or within, IMP PMID:14576288
- PFI: acts upstream of or within, IMP PMID:10099932
- PHE1: acts upstream of or within, IMP PMID:12815071
- PIN1: acts upstream of or within, IMP PMID:20407025
- PLDGAMMA1: acts upstream of or within, IMP PMID:15634699
- PNT1: acts upstream of or within, IMP PMID:15772281
- POD1 (POLLEN DEFECTIVE IN GUIDANCE-like protein): acts upstream of or within, IMP PMID:21954464
- PPR2: acts upstream of or within, IMP PMID:21435048
- PPT1: acts upstream of or within, IMP PMID:15604701
- PSP: acts upstream of or within, IMP PMID:23771893
- PUM24: acts upstream of or within, IMP PMID:29031033
- QQT1: acts upstream of or within, IMP PMID:17419841
- QQT2: acts upstream of or within, IMP PMID:17419841
- RAPTOR1: acts upstream of or within, IMP PMID:15607746
- RCD1 (WWE protein-protein interaction domain protein family): acts upstream of or within, IMP PMID:19625634
- RDH2: involved in, IGI PMID:21189252; IEA
- RGE1: acts upstream of or within, IMP PMID:18567831; IMP PMID:18849529
- RGTB1: acts upstream of or within, IMP PMID:34360673
- RIE1: involved in, IMP PMID:14756305
- RKD4: acts upstream of or within, IMP PMID:21802295 | involved in, IBA
- ROPGEF12: acts upstream of or within, IMP PMID:15634699
- RPA: acts upstream of or within, IMP PMID:15634699
- RPL21C (Ribosomal protein L21): acts upstream of or within, IMP PMID:22105802
- RR20: acts upstream of or within, IMP PMID:15634699
- RRF: acts upstream of or within, IMP PMID:20521084
- RST1: acts upstream of or within, IMP PMID:16183838
- RSY3: acts upstream of or within, IMP PMID:12068112
- SAE2: acts upstream of or within, IMP PMID:17644626
- SAG29: involved in, IMP PMID:25794936
- SCE1: acts upstream of or within, IMP PMID:17644626
- SECA2: acts upstream of or within, IMP PMID:21051552
- SERK1 (somatic embryogenesis receptor-like kinase 1): acts upstream of or within, IMP PMID:11706164
- SEU: acts upstream of or within, IMP PMID:20007451
- SGT1A: acts upstream of or within, IGI with SGT1B PMID:16619029 | involved in, IEA
- SGT1B: acts upstream of or within, IGI with SGT1A PMID:16619029 | involved in, IEA
- SLK1 (SEUSS-like 1): acts upstream of or within, IMP PMID:20007451
- SLK2 (SEUSS-like 2): acts upstream of or within, IMP PMID:20007451
- SMC3 (structural maintenance of chromosome 3): involved in, IMP PMID:16482433
- SMO2-1: acts upstream of or within, IGI with SMO2-2 PMID:27006488
- SMT1 (sterol methyltransferase 1): acts upstream of or within, IMP PMID:10852933
- SPP: acts upstream of or within, IMP PMID:21857988
- SRO1: acts upstream of or within, IMP PMID:19625634
- SSR16: acts upstream of or within, IMP PMID:8811862
- SURF1: acts upstream of or within, IMP PMID:32248588
- SWEET11: involved in, IMP PMID:25794936
- SWEET12: involved in, IMP PMID:25794936
- SYNC1: acts upstream of or within, IMP PMID:16297076
- TAA1: acts upstream of or within, IGI with TAR1, TAR2 PMID:18394997
- TAF13: acts upstream of or within, IMP PMID:23506837
- TAG1: acts upstream of or within, TAS PMID:12114588
- TAR1: acts upstream of or within, IGI with TAA1, TAR2 PMID:18394997
- TAR2 (tryptophan aminotransferase related 2): acts upstream of or within, IGI with TAR1, TAA1 PMID:18394997
- TCP4: acts upstream of or within, IMP PMID:15634699
- TCTP (translationally controlled tumor protein): acts upstream of or within, IMP PMID:20736351
- TOP1ALPHA: acts upstream of or within, IMP PMID:9477323
- TOR: acts upstream of or within, IMP PMID:11983923; IMP PMID:21266656
- TOZ: acts upstream of or within, IMP PMID:17616738
- TPS1 (trehalose-6-phosphate synthase): acts upstream of or within, IMP PMID:15667326; IMP PMID:16553896
- TRO: acts upstream of or within, IMP PMID:20118203; IMP PMID:21423667
- TTL: acts upstream of or within, IMP PMID:22991160
- TTN1 (ARM repeat superfamily protein): acts upstream of or within, IMP PMID:9807824
- TTN10: acts upstream of or within, IMP PMID:15266054
- TTN5: acts upstream of or within, IMP PMID:10948257
- TTN9: acts upstream of or within, IMP PMID:11788751
- TUF: acts upstream of or within, IMP PMID:15610355
- TWN2: acts upstream of or within, IMP PMID:16297076 | involved in, IEA
- UBP14: acts upstream of or within, IMP PMID:11576424; IMP PMID:11788751
- UNE5: acts upstream of or within, IMP PMID:15634699
- VPS46.1: acts upstream of or within, IGI with VPS46.2 PMID:19304934
- VPS46.2: acts upstream of or within, IGI with VPS46.1 PMID:19304934
- VPS9A: acts upstream of or within, IMP PMID:18055610
- WDR55: acts upstream of or within, IMP PMID:22447688
- WOX8: acts upstream of or within, IGI with HB-3 PMID:17706632; IMP PMID:17706632
- WRKY35: acts upstream of or within, IMP PMID:15634699
- YAO: acts upstream of or within, IMP PMID:20699009
- ZEU1: involved in, IMP PMID:18036198
- ZF2: acts upstream of or within, IEP PMID:10806347

Genes annotated directly: involved in, IEA (4):
- AT3G60960 (Tetratricopeptide repeat (TPR)-like superfamily protein)
- AtLEA4-1 (Late embryogenesis abundant protein, group 1 protein)
- LEA18 (Late embryogenesis abundant protein, group 1 protein)
- LEA4-5 (Late Embryogenesis Abundant 4-5)

Shown not to apply (1):
- ABP1 (endoplasmic reticulum auxin binding protein 1): involved in, IMP PMID:25646447

Further genes annotated to more specific terms (97):
- AT3G15380 (Plasma-membrane choline transporter family protein)
- ATML1 (Homeobox-leucine zipper family protein / lipid-binding START domain-containing protein)
- ENP (Phototropic-responsive NPH3 family protein)
- AGF2 (AT-hook protein of GA feedback 2)
- PRL1 (pleiotropic regulatory locus 1)
- CMT3 (chromomethylase 3)
- PID2 (AGC (cAMP-dependent, cGMP-dependent and protein kinase C) kinase family protein)
- CUC1 (NAC (No Apical Meristem) domain transcriptional regulator superfamily protein)
- CUC2 (NAC (No Apical Meristem) domain transcriptional regulator superfamily protein)
- RPK2 (receptor-like protein kinase 2)
- ABCG11 (white-brown complex-like protein)
- CLE44 (CLAVATA3/ESR-RELATED 44)
- ALDH5F1 (aldehyde dehydrogenase 5F1)
- WAG2 (Protein kinase superfamily protein)
- DOT5 (C2H2-like zinc finger protein)
- BLI (BLISTER)
- YUC6 (Flavin-binding monooxygenase family protein)
- MYB115 (myb domain protein 115)
- PEN3
- INV-E (alkaline/neutral invertase)
- PID (Protein kinase superfamily protein)
- AN (NAD(P)-binding Rossmann-fold superfamily protein)
- AT2G32280 (GPI inositol-deacylase C, putative (DUF1218))
- CRF4 (cytokinin response factor 4)
- WOX4 (WUSCHEL related homeobox 4)
- SUB (Leucine-rich repeat protein kinase family protein)
- SPL11 (squamosa promoter-like 11)
- RFC3
- EP3 (homolog of carrot EP3-3 chitinase)
- WOX2 (WUSCHEL related homeobox 2)
- CRF6 (cytokinin response factor 6)
- AT5G22720 (F-box/FBD/LRR protein)
- PHB (Homeobox-leucine zipper family protein / lipid-binding START domain-containing protein)
- CVP2 (DNAse I-like superfamily protein)
- NSN1 (GTP-binding family protein)
- ABCG14 (ATP-binding cassette 14)
- YUC9 (YUCCA 9)
- AT1G08410 (P-loop containing nucleoside triphosphate hydrolases superfamily protein)
- MET1 (methyltransferase 1)
- NUC-L1 (nucleolin like 1)
- WOX14 (WUSCHEL related homeobox 14)
- CUL4 (cullin4)
- ALE2 (Protein kinase superfamily protein)
- YUC7 (YUCCA 7)
- PHV (Homeobox-leucine zipper family protein / lipid-binding START domain-containing protein)
- MYB118 (myb domain protein 118)
- YUC8 (Flavin-binding monooxygenase family protein)
- IAA30 (indole-3-acetic acid inducible 30)
- AT5G19730 (Pectin lyase-like superfamily protein)
- ATDOF4.2 (Dof-type zinc finger domain-containing protein)
- TRH1 (Potassium transporter family protein)
- DOT1 (Glycine-rich protein family)
- HBT (CDC27 family protein)
- KUP9 (K+ uptake permease 9)
- SPL10 (squamosa promoter binding protein-like 10)
- AT1G08590 (Leucine-rich receptor-like protein kinase family protein)
- AUX1 (Transmembrane amino acid transporter family protein)
- CLE41 (CLAVATA3/ESR-RELATED 41)
- TPL (Transducin family protein / WD-40 repeat family protein)
- CRF5 (cytokinin response factor 5)
- PXY (Leucine-rich repeat protein kinase family protein)
- DCP2 (decapping 2)
- RPK1 (receptor-like protein kinase 1)
- DOT2 (SART-1 family)
- WRKY2 (WRKY DNA-binding protein 2)
- SPL3 (squamosa promoter binding protein-like 3)
- AT2G01210 (Leucine-rich repeat protein kinase family protein)
- AT4G18570 (Tetratricopeptide repeat (TPR)-like superfamily protein)
- OPS (LOW protein: UPF0503-like protein, putative (DUF740))
- ABCG9 (ABC-2 type transporter family protein)
- TPR1
- AT1G60160 (Potassium transporter family protein)
- DOT3 (Phototropic-responsive NPH3 family protein)
- AN3 (SSXT family protein)
- AGO10 (Stabilizer of iron transporter SufD / Polynucleotidyl transferase)
- DOT4 (Pentatricopeptide repeat (PPR) superfamily protein)
- PIN7 (Auxin efflux carrier family protein)
- CRF3 (cytokinin response factor 3)
- ESR1 (Integrase-type DNA-binding superfamily protein)
- DRNL (DORNROSCHEN-like protein)
- AT4G28650 (Leucine-rich repeat transmembrane protein kinase family protein)
- VCS (Transducin/WD40 repeat-like superfamily protein)
- ATHB13 (Homeobox-leucine zipper protein family)
- RPN12a (regulatory particle non-ATPase 12A)
- PDF2
- CRF1 (cytokinin response factor 1)
- CRF2 (cytokinin response factor 2)
- HCA2 (Dof-type zinc finger DNA-binding family protein)
- WAG1 (WAG 1)
- LAX1 (uncharacterized protein)
- HDG3 (homeodomain GLABROUS 3)
- SRD2 (snRNA activating complex family protein)
- CDKB1;1 (cyclin-dependent kinase B1;1)
- AT1G68240 (basic helix-loop-helix (bHLH) DNA-binding superfamily protein)
- LAX2 (uncharacterized protein)
- HB-8 (homeobox-leucine zipper protein ATHB-8)
- IAA20 (indole-3-acetic acid inducible 20)

Identifier: GO:0009793
Parent terms: is a developmental process involved in reproduction; is a plant gross anatomical part developmental process; part of seed development
Child terms with annotated genes: longitudinal axis specification (9); zygote asymmetric cytokinesis in embryo sac (3); somatic embryogenesis (25); apical cell fate commitment (1); embryonic meristem development (29); cotyledon development (58)
